Organism: Homo sapiens
Source: miEAA, NPInter precursor

microRNAs (1):
hsa-mir-6807

microRNA set: CTB-131B5.5
